Organism: Rattus norvegicus
Source: Rat Genome Database, Mammalian Phenotype annotations

Genes whose perturbation gives this phenotype (1):
- Rab38 (RAB38, member RAS oncogene family): PMID:19897744

Further genes annotated to more specific terms (1):
Lrrk2

Phenotype: abnormal surfactant secretion
anomaly in the production or release from pneumocytes of surfactant, a phospholipid present in the lungs that controls surface tension in the alveoli
Identifier: MP:0004780
Synonyms: abnormal production of surfactant
Parent terms: is a abnormal surfactant physiology
Child terms with annotated genes: decreased surfactant secretion (1)
